Organism: Homo sapiens
Source: Harmonizome dataset TargetScan Predicted Conserved microRNA Targets
Set type: microRNA
Association: target gene-microRNA associations predicted using conserved miRNA seed sequences
Measurement: association by computational motif search

Genes (17):
- JAG1 (jagged canonical Notch ligand 1)
- MN1 (MN1 proto-oncogene, transcriptional regulator)
- THBS2 (thrombospondin 2)
- LIN28A (lin-28 RNA binding posttranscriptional regulator A)
- ILF3 (interleukin enhancer binding factor 3)
- SHOX2 (SHOX homeobox 2)
- PANK1 (pantothenate kinase 1)
- HNRNPD (heterogeneous nuclear ribonucleoprotein D)
- ARID1A (AT-rich interaction domain 1A)
- RAB31 (RAB31, member RAS oncogene family)
- HOXA3 (homeobox A3)
- MPZ (myelin protein zero)
- PPP2R2A (protein phosphatase 2 regulatory subunit Balpha)
- HIPK2 (homeodomain interacting protein kinase 2)
- ZEB2 (zinc finger E-box binding homeobox 2)
- PRICKLE2 (prickle planar cell polarity protein 2)
- DTX4 (deltex E3 ubiquitin ligase 4)

Set: hsa-miR-598
microRNA 598. microRNAs (miRNAs) are short (20-24 nt) non-coding RNAs that are involved in post-transcriptional regulation of gene expression in multicellular organisms by affecting both the stability and translation of mRNAs. miRNAs are transcribed by RNA polymerase II as part of capped and polyadenylated primary transcripts (pri-miRNAs) that can be either protein-coding or non-coding. The primary transcript is cleaved by the Drosha ribonuclease III enzyme to produce an approximately 70-nt stem-loop precursor miRNA (pre-miRNA), which is further cleaved by the cytoplasmic Dicer ribonuclease to generate the mature miRNA and antisense miRNA star (miRNA*) products. The mature miRNA is incorporated into a RNA-induced silencing complex (RISC), which recognizes target mRNAs through imperfect base pairing with the miRNA and most commonly results in translational inhibition or destabilization of the target mRNA. The RefSeq represents the predicted microRNA stem-loop. [provided by RefSeq, Sep 2009] (NCBI Entrez Gene Database, 693183)
Link: http://www.targetscan.org/cgi-bin/targetscan/vert_70/targetscan.cgi?mirg=hsa-miR-598
